Organism: Homo sapiens
Source: Harmonizome dataset PFOCR Pathway Figure Associations 2024
Set type: pathway
Association: protein-pathway associations extracted from figures in published literature
Measurement: association by literature curation

Genes (12):
- VTN (vitronectin)
- C1S (complement C1s)
- C3 (complement C3)
- C4B (complement C4B (Chido/Rodgers blood group))
- C5 (complement C5)
- C6 (complement C6)
- CR2 (complement C3d receptor 2)
- CD46 (CD46 molecule)
- FH (fumarate hydratase)
- C7 (complement C7)
- MASP2 (MBL associated serine protease 2)
- C2 (complement C2)

Gene list: PMC10036758__F1
The complosome in health and disease (Pathway Figure Optical Character Recognition, )
Study: PMC10036758
Link: https://pfocr.wikipathways.org/figures/PMC10036758__F1.html
